Gene list: cul4b
Organism: Homo sapiens
Source: Harmonizome dataset GeneRIF Biological Term Annotations
Set type: biological term
Association: gene-biological term associations from literature-supported statements describing functions of genes
Measurement: association by literature curation
cullin 4B. This gene is a member of the cullin family. The encoded protein forms a complex that functions as an E3 ubiquitin ligase and catalyzes the polyubiquitination of specific protein substrates in the cell. The protein interacts with a ring finger protein, and is required for the proteolysis of several regulators of DNA replication including chromatin licensing and DNA replication factor 1 and cyclin E. Multiple transcript variants encoding different isoforms have been found for this gene. [provided by RefSeq, Jul 2008] (NCBI Entrez Gene Database, 8450)

Genes (12):
CDC6, CUL4B, COPS5, MTOR, CCNE1, WDR5, TP53, DDA1, CDK2, TSC2, CUL4A, CDKN1B
